# hydroxypyruvate isomerase activity

Organism: Escherichia coli K-12
Source: Gene Ontology annotations
Aspect: molecular function
Evidence codes: IBA biological aspect of ancestor; IDA direct assay; IEA electronic annotation

Catalysis of the reaction: 3-hydroxypyruvate = 2-hydroxy-3-oxopropanoate.

Genes annotated directly (2):
- hyi (hydroxypyruvate isomerase): enables, IDA PMID:10561547; IEA; IBA
- ygbM (putative 2-oxo-tetronate isomerase YgbM): enables, IBA

Identifier: GO:0008903
Parent terms: is a intramolecular oxidoreductase activity, interconverting aldoses and ketoses
